postsynaptic actin cytoskeleton organization
Homo sapiens, SynGO

GO term: GO:0098974

Annotated genes (22):
- ABI2 (abl interactor 2): PMID 15572692 (cultneuron, confocal, knockout, antibody)
- ACTR3 (actin related protein 3): PMID 18430734 (cultneuron, wffluo, rnai)
- ADGRB1 (adhesion G protein-coupled receptor B1): PMID 23595754 (cultneuron, confocal, ip, y2h, rnai, overexpression, antibody)
- ARF1 (ARF GTPase 1): PMID 23889934 (cultneuron, confocal, frap, rnai)
- ARHGEF7 (Rho guanine nucleotide exchange factor 7): PMID 25284783 (cultneuron, confocal, rnai)
- CPNE6 (copine 6): PMID 27194588 (intacttissue, cultneuron, nonneuron, wffluo, field, generic, knockout, antagonist, antibody)
- DBN1 (drebrin 1): PMID 12878700 (cultneuron, wffluo, rnai, overexpression)
- DBNL (drebrin like): PMID 18829961 (cultneuron, confocal, rnai, overexpression)
- EZR (ezrin): PMID 29720403 (cultneuron, confocal, rnai, antibody)
- FARP1 (FERM, ARH/RhoGEF and pleckstrin domain protein 1): PMID 23209303 (cultneuron, confocal, fret, rnai, overexpression)
- FRMPD4 (FERM and PDZ domain containing 4): PMID 19118189 (cultneuron, confocal, patchclamp, ip, rnai, overexpression)
- MYH10 (myosin heavy chain 10): PMID 25220605 (cultneuron, confocal, rnai)
- NOS1AP (nitric oxide synthase 1 adaptor protein): PMID 26869880 (cultneuron, nonneuron, confocal, patchclamp, wb, overexpression)
- PPP1R9A (protein phosphatase 1 regulatory subunit 9A): PMID 15473970 (intacttissue, 2photon, frap, overexpression)
- RAC1 (Rac family small GTPase 1): PMID 25284783 (cultneuron, confocal, overexpression, antagonist)
- RAC3 (Rac family small GTPase 3): PMID 21297961 (intacttissue, confocal, patchclamp, ip, overexpression, antibody)
- ROCK2 (Rho associated coiled-coil containing protein kinase 2): PMID 18718479 (intacttissue, cultneuron, em, confocal, field, knockout)
- SH3GL2 (SH3 domain containing GRB2 like 2, endophilin A1): PMID 25771685 (cultneuron, confocal, patchclamp, rnai)
- SIPA1L1 (signal induced proliferation associated 1 like 1): PMID 11502259 (cultneuron, nonneuron, confocal, overexpression)
- SRCIN1 (SRC kinase signaling inhibitor 1): PMID 25771685 (cultneuron, confocal, patchclamp, rnai, overexpression)
- WASF2 (WASP family member 2): PMID 15673667 (cultneuron, confocal, overexpression)
- WASL (WASP like actin nucleation promoting factor): PMID 18430734 (cultneuron, wffluo, rnai, overexpression, antagonist)
